# deoxyguanosine catabolic process

Organism: Sus scrofa
Source: Gene Ontology annotations
Aspect: biological process
Evidence codes: IEA electronic annotation

The chemical reactions and pathways resulting in the breakdown of deoxyguanosine, a nucleoside consisting of the base guanine and the sugar deoxyribose.

Genes annotated directly (3):
- GDA (guanine deaminase): involved in, IEA
- XDH (xanthine dehydrogenase): involved in, IEA
- URAD (ureidoimidazoline (2-oxo-4-hydroxy-4-carboxy-5-) decarboxylase): involved in, IEA

Identifier: GO:0006161
Synonyms: deoxyguanosine breakdown; deoxyguanosine catabolism; deoxyguanosine degradation
Parent terms: is a 2'-deoxyribonucleoside catabolic process; is a purine deoxyribonucleoside catabolic process
